Organism: Homo sapiens
Source: Enrichr library DisGeNET
Set type: genes associated with a disease
Resource: https://www.disgenet.org

Genes (9):
- AGTR1 (angiotensin II receptor type 1)
- APOE (apolipoprotein E)
- PCSK9 (proprotein convertase subtilisin/kexin type 9)
- ABCG8 (ATP binding cassette subfamily G member 8)
- SREBF2 (sterol regulatory element binding transcription factor 2)
- LPA (lipoprotein(a))
- CNBP (CCHC-type zinc finger nucleic acid binding protein)
- LDLR (low density lipoprotein receptor)
- LIPA (lipase A, lysosomal acid type)

Set: Polygenic hypercholesterolemia
